Relations of Homo sapiens SBSPON in MSigDB transcription factor motif sets, through Pathway Commons

SBSPON has its expression controlled by CDX2; HAND1; LEF1.